Organism: Homo sapiens
Source: ChEA3 tissue library, all tissues
Content: genes co-expressed with the factor in samples of this tissue

Co-expressed genes (300):
HOXB9, HOXB6, HOXB3, HOXB5, AC009336.19, HOXC4, HOXB4, AC079248.1, FAM27E3, ADAP1, HLA-V, PRR36, ZNF585B, KDELR1, CELSR3, MROH7, RP11-12A20.6, AC079753.4, HOXD4, PRR12, NSMF, PAX2, FBXL19, ARHGAP33, FAM9A,
PRRC2A, CSNK1E, PRRC2B, SF3A2, HOXC5, AGO2, HOXB2, NUPR1, HOXA5, BAHCC1, SRCAP, GSG1L, CMIP, CIC, SLC5A7, FBRSL1, PKD1P1, INPPL1, HNRNPUL1, PSCA, ATN1, NGFR, ZNF768, ATXN2L, BORCS8,
TARM1, HOXA4, RAC3, STRN4, GRIN2D, SCAF1, HCFC1, KHSRP, LMNB2, NDP, HOXC6, FOXC1, PTMS, DPYSL3, ATXN3, ZMIZ2, SLC1A5, SRRM2, MTA1, WASH5P, SAMD4B, MAZ, CIZ1, CHERP, RAI1,
EEF2, SCRIB, BTBD19, AC009299.4, FAM27E2, POU2AF1, HMGB3P20, TAOK2, DVL3, U2AF2, RBM47, CACNA1B, ZNF503, LENG8, BAG6, RP11-216M21.1, ZNF703, TEX101, FAM169BP, EP400, ZNF664, ACTN4, ZMIZ1, MTCL2, RP11-958N24.1,
NSD2, HOXB7, SETD1A, YJEFN3, ILF3, ZBTB12, GRP, SSRP1, ADGRL1, PLEKHG5, CNOT3, SYMPK, NTSR1, NEUROG3, POM121, PTPRS, KMT2D, AP2B1, INTS1, INCENP, AP3D1, MNX1, RP13-279N23.2, GSE1, YBX1,
UBE2M, CDH24, UBE2S, FBRS, RP11-536C10.3, CACNA1A, HOXD3, KMT2B, MDC1, GPRIN1, KIF26B, H2AX, HNRNPL, RERE, HOXC10, LTBP3, HNRNPA3, H1-10, PIPSL, AKT1S1, SLC4A2, TBX1, TNRC18, BCORL1, HOXD13,
NTN1, PTBP1, POLR2A, NCOR2, CELF3, DVL1, ADGRF2P, TRIM28, CARM1, MUC6, JAG2, SPTAN1, ACIN1, HOXA9, RP11-603B24.2, KCNJ6, PKD1, CDKN2A, TAF15, DOT1L, WNK2, DLGAP3, VAV2, ANKRD52, RNF40,
GANAB, ZNF598, AGAP1, IRAK1, RP11-814E24.1, TNPO2, TNFRSF6B, FAM168B, CHD3, HMX1, SNRNP70, CAMSAP3, KDM5C, PELP1, CDC42BPB, ARHGAP35, GNB1, ERF, SENP3, PLCD3, MPRIP, FOXP4, UBA1, MEOX2, PLXNA1,
HOXD9, CEP170B, PLBD2, SBK1, NRARP, RP1-130L23.1, MAST2, VARS1, MUC4, MARCKSL1, HECTD4, CPSF7, WDR90, WIZ, HOXD10, SPINDOC, AC234582.1, ZCCHC14, CDK16, POLE, PPP5C, AC013439.4, ZNF865, AKAP8L, REXO1,
AGRN, ZNF777, NT5DC2, SMG5, IPO7, UBQLN4, ALYREF, CDT1, CARD10, MED25, GRM2, IGLON5, AC026150.6, AKT1, TP73, NR2F2, TSC2, ATAD3A, RAVER1, YLPM1, SPEN, NOC2L, HUWE1, SLIT1, ENTPD2,
AXIN2, PHF2, SMARCC2, NUMA1, AKT2, SAPCD2, PLXNA3, MLXIP, ZFP41, HOXD11, EIF3B, MLLT1, KLC2, POM121C, PPFIA3, MEGF8, SMARCA4, PRPF8, LRRC59, RP11-822E23.6, SF1, EIF4G1, HOXA3, GSK3A, ITPR3,
SBF1, ARHGAP23, LBX1, ARL10, CAPN15, TRRAP, IGSF9, CPOX, SZRD1, ZDHHC8, ARID1A, SLC7A1, NELFB, SMARCD1, DNM2, KCNB2, KCNC3, MAST1, TBC1D10B, RSPO4, DDX39B, PTPN23, SUPT5H, POLRMT, SMPD4

Transcription factor: HOXB8 (homeobox B8)
